# Dysarthria (part 1 of 2)

Organism: Homo sapiens
Source: Human Phenotype Ontology gene annotations

Dysarthric speech is a general description referring to a neurological speech disorder characterized by poor articulation. Depending on the involved neurological structures, dysarthria may be further classified as spastic, flaccid, ataxic, hyperkinetic and hypokinetic, or mixed.

Genes with this phenotype in their diseases (601):
- AAAS: triple-A syndrome (OMIM:231550)
- AARS1: Trichothiodystrophy (ORPHA:33364, occasional)
- AARS2: leukoencephalopathy, progressive, with ovarian failure (OMIM:615889, 2/4)
- ABCA2 (ATP binding cassette subfamily A member 2): intellectual developmental disorder with poor growth and with or without seizures or ataxia (OMIM:618808, 2/2)
- ABCB7: X-linked sideroblastic anemia and spinocerebellar ataxia (ORPHA:2802, frequent); X-linked sideroblastic anemia with ataxia (OMIM:301310, 15/15)
- ABCD1: Adrenomyeloneuropathy (ORPHA:139399, occasional); X-linked cerebral adrenoleukodystrophy (ORPHA:139396, occasional)
- ABCD3: (OMIM:621446, 13/20)
- ABHD12: PHARC syndrome (OMIM:612674)
- ACBD5: retinal dystrophy with leukodystrophy (OMIM:618863, 1/1)
- ACTB: developmental malformations-deafness-dystonia syndrome (OMIM:607371, 2/2)
- ADA2: Sneddon syndrome (OMIM:182410)
- ADAR: Familial infantile bilateral striatal necrosis (ORPHA:225154, frequent)
- ADCY5: dyskinesia with orofacial involvement, autosomal dominant (OMIM:606703, 2/2); Dyskinesia with Orofacial Involvement, Autosomal Recessive (OMIM:619647, 6/6); Familial dyskinesia and facial myokymia (ORPHA:324588, frequent)
- ADD3: cerebral palsy, spastic quadriplegic, 3 (OMIM:617008, 1/4)
- ADGRG1: Bilateral perisylvian polymicrogyria (ORPHA:98889, occasional)
- ADH1C: late-onset Parkinson disease (OMIM:168600)
- ADPRS (ADP-ribosylserine hydrolase): neurodegeneration, childhood-onset, stress-induced, with variable ataxia and seizures (OMIM:618170, 1/12)
- AFG3L2 (AFG3 like matrix AAA peptidase subunit 2): Spinocerebellar ataxia type 28 (ORPHA:101109, very frequent); spinocerebellar ataxia type 28 (OMIM:610246, 9/11); spastic ataxia 5 (OMIM:614487, 2/2)
- ALAD: Porphyria due to ALA dehydratase deficiency (ORPHA:100924, occasional)
- ALDH18A1: autosomal recessive complex spastic paraplegia type 9B (OMIM:616586); Autosomal recessive spastic paraplegia type 9B (ORPHA:447760, frequent); hereditary spastic paraplegia 9A (OMIM:601162, 5/15)
- ALDH3A2: Sjögren-Larsson syndrome (ORPHA:816, occasional)
- ALS2: amyotrophic lateral sclerosis type 2, juvenile (OMIM:205100); infantile-onset ascending hereditary spastic paralysis (OMIM:607225); Infantile-onset ascending hereditary spastic paralysis (ORPHA:293168, very frequent)
- AMACR: alpha-methylacyl-CoA racemase deficiency (OMIM:614307)
- ANG: Amyotrophic lateral sclerosis (ORPHA:803, frequent)
- ANO10: autosomal recessive spinocerebellar ataxia 10 (OMIM:613728, 8/8); Adult-onset autosomal recessive cerebellar ataxia (ORPHA:284289, frequent)
- ANOS1: Kallmann syndrome (ORPHA:478, occasional)
- ANXA11: Amyotrophic lateral sclerosis (ORPHA:803, frequent); inclusion body myopathy and brain white matter abnormalities (OMIM:619733, 5/11)
- AP4B1: hereditary spastic paraplegia 47 (OMIM:614066)
- APOE: Alzheimer disease 3 (OMIM:607822)
- APTX: coenzyme Q10 deficiency, primary, 1 (OMIM:607426); ataxia, early-onset, with oculomotor apraxia and hypoalbuminemia (OMIM:208920)
- AQP4: megalencephalic leukoencephalopathy with subcortical cysts 4, remitting (OMIM:620448, 1/2)
- AR (androgen receptor): Kennedy disease (OMIM:313200); Kennedy disease (ORPHA:481, very frequent)
- ARSA: Metachromatic leukodystrophy, adult form (ORPHA:309271, frequent); Metachromatic leukodystrophy, juvenile form (ORPHA:309263, frequent); metachromatic leukodystrophy, juvenile form (OMIM:250100); 1 more
- ARX: Partington syndrome (OMIM:309510, 15/28); Partington syndrome (ORPHA:94083, frequent)
- ATCAY: Cayman type cerebellar ataxia (OMIM:601238); Cerebellar ataxia, Cayman type (ORPHA:94122, frequent)
- ATG5: spinocerebellar ataxia, autosomal recessive 25 (OMIM:617584, 2/2)
- ATG7: spinocerebellar ataxia, autosomal recessive 31 (OMIM:619422, 3/12)
- ATL1: Autosomal dominant spastic paraplegia type 3 (ORPHA:100984, very rare)
- ATM (ATM serine/threonine kinase): Ataxia-telangiectasia (ORPHA:100, frequent); Familial colorectal cancer Type X (ORPHA:440437, occasional); ataxia telangiectasia (OMIM:208900, 104/104)
- ATN1: Dentatorubral pallidoluysian atrophy (ORPHA:101, frequent)
- ATP13A2: CLN12 disease (ORPHA:314632, occasional); autosomal recessive spastic paraplegia type 78 (OMIM:617225, 5/5); Autosomal recessive spastic paraplegia type 78 (ORPHA:513436, very frequent); 2 more
- ATP1A2: Familial or sporadic hemiplegic migraine (ORPHA:569, frequent); Alternating hemiplegia of childhood (ORPHA:2131, occasional); migraine, familial hemiplegic, 2 (OMIM:602481)
- ATP1A3: dystonia 12 (OMIM:128235); Alternating hemiplegia of childhood (ORPHA:2131, occasional); cerebellar ataxia-areflexia-pes cavus-optic atrophy-sensorineural hearing loss syndrome (OMIM:601338, 4/11); 2 more
- ATP2B3: X-linked progressive cerebellar ataxia (OMIM:302500, 1/2)
- ATP5F1A: Isolated ATP synthase deficiency (ORPHA:254913, occasional)
- ATP5F1D: Isolated ATP synthase deficiency (ORPHA:254913, occasional)
- ATP5F1E (ATP synthase F1 subunit epsilon): Isolated ATP synthase deficiency (ORPHA:254913, occasional)
- ATP5MK: Isolated ATP synthase deficiency (ORPHA:254913, occasional)
- ATP5PO: Isolated ATP synthase deficiency (ORPHA:254913, occasional)
- ATP7B: Wilson disease (OMIM:277900, 1/14); Wilson disease (ORPHA:905, very frequent)
- ATP8A2: cerebellar ataxia, impaired intellectual development, and dysequilibrium syndrome 4 (OMIM:615268, 4/4)
- ATPAF2 (ATP synthase mitochondrial F1 complex assembly factor 2): Isolated ATP synthase deficiency (ORPHA:254913, occasional)
- ATXN1: Spinocerebellar ataxia type 1 (ORPHA:98755, frequent); spinocerebellar ataxia type 1 (OMIM:164400)
- ATXN10 (ataxin 10): Spinocerebellar ataxia type 10 (ORPHA:98761, very frequent); spinocerebellar ataxia type 10 (OMIM:603516, 2/2)
- ATXN2 (ataxin 2): late-onset Parkinson disease (OMIM:168600); spinocerebellar ataxia type 2 (OMIM:183090, 3/3); Spinocerebellar ataxia type 2 (ORPHA:98756, frequent); 1 more
- ATXN3 (ataxin 3): late-onset Parkinson disease (OMIM:168600); Machado-Joseph disease (OMIM:109150, 30/57); Machado-Joseph disease type 1 (ORPHA:276238, frequent); 2 more
- ATXN7: Spinocerebellar ataxia type 7 (ORPHA:94147, obligate); spinocerebellar ataxia 7 (OMIM:164500, 2/2)
- ATXN8: spinocerebellar ataxia type 8 (OMIM:608768)
- ATXN8OS: late-onset Parkinson disease (OMIM:168600); spinocerebellar ataxia type 8 (OMIM:608768)
- AUH: 3-methylglutaconic aciduria type 1 (OMIM:250950)
- B4GALNT1: hereditary spastic paraplegia 26 (OMIM:609195, 9/18)
- BAZ1B: Williams syndrome (ORPHA:904, occasional)
- BCL11A: 2p15p16.1 microdeletion syndrome (ORPHA:261349, occasional)
- BEAN1: Spinocerebellar ataxia type 31 (ORPHA:217012, very frequent); spinocerebellar ataxia type 31 (OMIM:117210)
- BIN1: myopathy, centronuclear, 2 (OMIM:255200); Autosomal recessive centronuclear myopathy (ORPHA:169186, occasional)
- BMPR1A: Familial colorectal cancer Type X (ORPHA:440437, occasional)
- BRAF: Noonan syndrome (ORPHA:648, very frequent); Cardiofaciocutaneous syndrome (ORPHA:1340, occasional)
- BRCA2: Familial colorectal cancer Type X (ORPHA:440437, occasional)
- BUD23: Williams syndrome (ORPHA:904, occasional)
- C19orf12: hereditary spastic paraplegia 43 (OMIM:615043); neurodegeneration with brain iron accumulation 4 (OMIM:614298, 17/24)
- C9orf72: frontotemporal dementia and/or amyotrophic lateral sclerosis 1 (OMIM:105550)
- CA8: cerebellar ataxia, intellectual disability, and dysequilibrium syndrome 3 (OMIM:613227)
- CACNA1A: Familial or sporadic hemiplegic migraine (ORPHA:569, frequent); spinocerebellar ataxia type 6 (OMIM:183086); Familial paroxysmal ataxia (ORPHA:97, frequent); 3 more
- CACNA1G: Spinocerebellar ataxia type 42 (ORPHA:458803, very frequent); spinocerebellar ataxia type 42 (OMIM:616795, 12/15)
- CACNA2D2: cerebellar atrophy with seizures and variable developmental delay (OMIM:618501)
- CACNB4: episodic ataxia type 5 (OMIM:613855, 3/9); Episodic ataxia type 5 (ORPHA:211067, frequent); epilepsy, idiopathic generalized, susceptibility to, 9 (OMIM:607682, 3/11)
- CAMTA1: Non-progressive cerebellar ataxia with intellectual disability (ORPHA:314647, frequent); cerebellar dysfunction with variable cognitive and behavioral abnormalities (OMIM:614756, 5/9)
- CAPN1: autosomal recessive spastic paraplegia type 76 (OMIM:616907, 11/13); Autosomal recessive spastic paraplegia type 76 (ORPHA:488594, frequent)
- CAPRIN1: neurodegeneration, childhood-onset, with cerebellar ataxia and cognitive decline (OMIM:620636, 2/2)
- CARS1: microcephaly, developmental delay, and brittle hair syndrome (OMIM:618891, 1/4); Trichothiodystrophy (ORPHA:33364, occasional)
- CBL: Noonan syndrome (ORPHA:648, very frequent)
- CBS: classic homocystinuria (OMIM:236200, 3/3)
- CCDC141: Kallmann syndrome (ORPHA:478, occasional)
- CCDC88C: spinocerebellar ataxia type 40 (OMIM:616053, 1/2); Spinocerebellar ataxia type 40 (ORPHA:423275, frequent)
- CCNF: Amyotrophic lateral sclerosis (ORPHA:803, frequent); frontotemporal dementia and/or amyotrophic lateral sclerosis 5 (OMIM:619141)
- CERS1: progressive myoclonic epilepsy type 8 (OMIM:616230, 1/1)
- CFAP410: Amyotrophic lateral sclerosis (ORPHA:803, frequent)
- CHAMP1: neurodevelopmental disorder with hypotonia, impaired language, and dysmorphic features (OMIM:616579, 3/5)
- CHCHD10: Frontotemporal dementia with motor neuron disease (ORPHA:275872, frequent); Amyotrophic lateral sclerosis (ORPHA:803, frequent); frontotemporal dementia and/or amyotrophic lateral sclerosis 2 (OMIM:615911, 8/8)
- CHD3: Snijders Blok-Campeau syndrome (OMIM:618205, 1/35)
- CHD7: Kallmann syndrome (ORPHA:478, occasional)
- CHEK2: Familial colorectal cancer Type X (ORPHA:440437, occasional)
- CHMP2B: Amyotrophic lateral sclerosis (ORPHA:803, frequent)
- CHRNA1: myasthenic syndrome, congenital, 1B, fast-channel (OMIM:608930); myasthenic syndrome, congenital, 1A, slow-channel (OMIM:601462)
- CHRNE: congenital myasthenic syndrome 4C (OMIM:608931)
- CIITA: Immunodeficiency by defective expression of MHC class II (ORPHA:572, very rare)
- CISD2: Wolfram syndrome (ORPHA:3463, frequent)
- CLDN11: leukodystrophy, hypomyelinating, 22 (OMIM:619328, 3/3)
- CLIP2: Williams syndrome (ORPHA:904, occasional)
- CLN3: neuronal ceroid lipofuscinosis 3 (OMIM:204200)
- CLN5 (CLN5 lysosomal BMP synthase): neuronal ceroid lipofuscinosis 5 (OMIM:256731, occasional)
- CLPB (ClpB family mitochondrial disaggregase): 3-methylglutaconic aciduria, type VIIB (OMIM:616271, 1/13)
- CMPK2 (cytidine/uridine monophosphate kinase 2): Idiopathic Basal Ganglia Calcification 10 (OMIM:621018, 2/3)
- COA7: spinocerebellar ataxia, autosomal recessive, with axonal neuropathy 3 (OMIM:618387, 1/1)
- COA8: mitochondrial complex IV deficiency, nuclear type 17 (OMIM:619061, 2/6)
- COASY: neurodegeneration with brain iron accumulation 6 (OMIM:615643, 2/2); COASY protein-associated neurodegeneration (ORPHA:397725, very frequent)
- COLQ: congenital myasthenic syndrome 5 (OMIM:603034)
- COQ2: Multiple system atrophy, parkinsonian type (ORPHA:98933, occasional); coenzyme Q10 deficiency, primary, 1 (OMIM:607426); multiple system atrophy (OMIM:146500); 1 more
- COQ4: Spastic Ataxia 10, Autosomal Recessive (OMIM:620666, 4/15)
- COX20: mitochondrial complex IV deficiency, nuclear type 11 (OMIM:619054, 2/2)
- CP: Aceruloplasminemia (ORPHA:48818, frequent); aceruloplasminemia (OMIM:604290)
- CPLX1: Myoclonic epilepsy of infancy (ORPHA:86909, occasional)
- CSF1R: leukoencephalopathy, diffuse hereditary, with spheroids 1 (OMIM:221820, 3/3); brain abnormalities, neurodegeneration, and dysosteosclerosis (OMIM:618476)
- CSTB: Progressive myoclonic epilepsy type 1 (ORPHA:308, frequent); Unverricht-Lundborg syndrome (OMIM:254800)
- CTC1: cerebroretinal microangiopathy with calcifications and cysts 1 (OMIM:612199)
- CTSA: brain small vessel disease 6 with leukoencephalopathy (OMIM:621394, 1/1)
- CTSF: neuronal ceroid lipofuscinosis 13 (OMIM:615362, 3/4)
- CWF19L1: autosomal recessive spinocerebellar ataxia 17 (OMIM:616127, 4/4); Autosomal recessive cerebellar ataxia due to CWF19L1 deficiency (ORPHA:453521, frequent)
- CYP27A1: Cerebrotendinous xanthomatosis (ORPHA:909, frequent)
- CYP7B1: Autosomal recessive spastic paraplegia type 5A (ORPHA:100986, very rare); hereditary spastic paraplegia 5A (OMIM:270800)
- DAB1: spinocerebellar ataxia type 37 (OMIM:615945, 27/30)
- DAGLA (diacylglycerol lipase alpha): benign paroxysmal tonic upgaze of childhood with ataxia (OMIM:168885, 8/9)
- DAO: Amyotrophic lateral sclerosis (ORPHA:803, frequent)
- DARS1: hypomyelination with brain stem and spinal cord involvement and leg spasticity (OMIM:615281, 3/10)
- DARS2: Leukoencephalopathy with brain stem and spinal cord involvement-high lactate syndrome (ORPHA:137898, frequent); leukoencephalopathy with brain stem and spinal cord involvement-high lactate syndrome (OMIM:611105, occasional)
- DBR1: Trichothiodystrophy (ORPHA:33364, occasional)
- DCAF17: Woodhouse-Sakati syndrome (ORPHA:3464, very frequent); Woodhouse-Sakati syndrome (OMIM:241080)
- DCC: Kallmann syndrome (ORPHA:478, occasional)
- DCTN1: Perry syndrome (OMIM:168605); Amyotrophic lateral sclerosis (ORPHA:803, frequent); amyotrophic lateral sclerosis type 1 (OMIM:105400)
- DCX: lissencephaly type 1 due to doublecortin gene mutation (OMIM:300067)
- DDC: Aromatic L-amino acid decarboxylase deficiency (ORPHA:35708, occasional)
- DDHD2: hereditary spastic paraplegia 54 (OMIM:615033, 9/12); Autosomal recessive spastic paraplegia type 54 (ORPHA:320380, frequent)
- DEGS1: leukodystrophy, hypomyelinating, 18 (OMIM:618404)
- DLAT: Pyruvate dehydrogenase E2 deficiency (ORPHA:79244, frequent)
- DMXL2: polyendocrine-polyneuropathy syndrome (OMIM:616113, 3/3); Polyendocrine-polyneuropathy syndrome (ORPHA:453533, frequent)
- DNAJB6: DNAJB6-related limb-girdle muscular dystrophy D1 (ORPHA:34516, frequent)
- DNAJC30: Williams syndrome (ORPHA:904, occasional)
- DNAJC6: juvenile onset Parkinson disease 19A (OMIM:615528, 2/2)
- DNM1L: encephalopathy, lethal, due to defective mitochondrial peroxisomal fission 1 (OMIM:614388, 1/1)
- DRD3 (dopamine receptor D3): tremor, hereditary essential, 1 (OMIM:190300)
- DUSP6: Kallmann syndrome (ORPHA:478, occasional)
- DYNC1I2: neurodevelopmental disorder with microcephaly and structural brain anomalies (OMIM:618492, 3/3)
- EBF3: hypotonia, ataxia, and delayed development syndrome (OMIM:617330, 4/18)
- EEF2: Spinocerebellar ataxia type 26 (ORPHA:101112, very frequent); spinocerebellar ataxia type 26 (OMIM:609306)
- EEFSEC: neurodevelopmental disorder with progressive spasticity and brain abnormalities (OMIM:621102, 1/9)
- EIF2AK1: leukoencephalopathy, motor delay, spasticity, and dysarthria syndrome (OMIM:618878, 1/1)
- EIF2AK2 (eukaryotic translation initiation factor 2 alpha kinase 2): leukoencephalopathy, developmental delay, and episodic neurologic regression syndrome (OMIM:618877, 6/9)
- EIF2B1 (eukaryotic translation initiation factor 2B subunit alpha): leukoencephalopathy with vanishing white matter 1 (OMIM:603896)
- EIF2B2: leukoencephalopathy with vanishing white matter 2 (OMIM:620312, 1/2)
- EIF2B3: leukoencephalopathy with vanishing white matter 3 (OMIM:620313, 1/5)
- EIF2B4: leukoencephalopathy with vanishing white matter 4 (OMIM:620314, 1/2)
- EIF4H: Williams syndrome (ORPHA:904, occasional)
- ELN: Williams syndrome (ORPHA:904, occasional)
- ELOVL1: ichthyotic keratoderma, spasticity, hypomyelination, and dysmorphic facial features (OMIM:618527, 1/2)
- ELOVL4: spinocerebellar ataxia type 34 (OMIM:133190, 6/6); Spinocerebellar ataxia type 34 (ORPHA:1955, very frequent)
- ELOVL5: Spinocerebellar ataxia type 38 (ORPHA:423296, very frequent); spinocerebellar ataxia type 38 (OMIM:615957, 6/9)
- EMC10: neurodevelopmental disorder with dysmorphic facies and variable seizures (OMIM:619264, 1/2)
- EMX2: Kallmann syndrome (ORPHA:478, occasional)
- ENTPD1 (ectonucleoside triphosphate diphosphohydrolase 1): hereditary spastic paraplegia 64 (OMIM:615683); Autosomal recessive spastic paraplegia type 64 (ORPHA:401810, frequent)
- EPCAM: Lynch syndrome (ORPHA:144, occasional)
- EPM2A: Lafora disease (ORPHA:501, frequent)
- EPRS1: leukodystrophy, hypomyelinating, 15 (OMIM:617951, 2/4)
- ERBB3 (erb-b2 receptor tyrosine kinase 3): visceral neuropathy, familial, 1, autosomal recessive (OMIM:243180)
- ERBB4: Amyotrophic lateral sclerosis (ORPHA:803, frequent)
- ERCC2: Trichothiodystrophy (ORPHA:33364, occasional); Xeroderma pigmentosum-Cockayne syndrome complex (ORPHA:220295, frequent)
- ERCC3: Trichothiodystrophy (ORPHA:33364, occasional); Xeroderma pigmentosum-Cockayne syndrome complex (ORPHA:220295, frequent)
- ERCC4: Xeroderma pigmentosum-Cockayne syndrome complex (ORPHA:220295, frequent)
- ERCC5: Xeroderma pigmentosum-Cockayne syndrome complex (ORPHA:220295, frequent)
- ERCC8: Cockayne syndrome type 1 (OMIM:216400)
- ERLIN1: Autosomal recessive spastic paraplegia type 62 (ORPHA:401785, frequent); hereditary spastic paraplegia 62 (OMIM:615681, 1/7)
- EXOSC5: cerebellar ataxia, brain abnormalities, and cardiac conduction defects (OMIM:619576, 3/3)
- EZH2: Weaver syndrome (OMIM:277590)
- FA2H: Autosomal recessive spastic paraplegia type 35 (ORPHA:171629, frequent); Fatty acid hydroxylase-associated neurodegeneration (ORPHA:329308, frequent); hereditary spastic paraplegia 35 (OMIM:612319)
- FAR1: spastic paraparesis-cataracts-speech delay syndrome (OMIM:619338, 3/12)
- FARS2: Autosomal recessive spastic paraplegia type 77 (ORPHA:466722, frequent)
- FAT2: spinocerebellar ataxia 45 (OMIM:617769, 1/1)
- FBLN1: FBLN1-related developmental delay-central nervous system anomaly-syndactyly syndrome (ORPHA:404451, frequent)
- FBXL3: intellectual disability, short stature, facial anomalies, and joint dislocations (OMIM:606220, 6/8)
- FBXO7: parkinsonian-pyramidal syndrome (OMIM:260300, 12/12)
- FDXR: multiple mitochondrial dysfunctions syndrome 9B (OMIM:620887, 1/1)
- FEM1B: neurodevelopmental disorder with behavioral, ear, and skeletal abnormalities (OMIM:621263, 1/1)
- FEZF1: Kallmann syndrome (ORPHA:478, occasional)
- FGF14: spinocerebellar ataxia 27B (OMIM:620174, 63/118); Spinocerebellar ataxia type 27A (ORPHA:98764, very frequent); spinocerebellar ataxia 27A (OMIM:193003, 11/14)
- FGF17: Kallmann syndrome (ORPHA:478, occasional)
- FGF8: Kallmann syndrome (ORPHA:478, occasional)
- FGFR1: Kallmann syndrome (ORPHA:478, occasional)
- FIG4: Amyotrophic lateral sclerosis (ORPHA:803, frequent)
- FKBP6: Williams syndrome (ORPHA:904, occasional)
- FLRT1: Spastic paraplegia-optic atrophy-neuropathy syndrome (ORPHA:320406, frequent)
- FLRT3: Kallmann syndrome (ORPHA:478, occasional)
- FMR1: Fragile X-associated tremor/ataxia syndrome (ORPHA:93256, very frequent); fragile X-associated tremor/ataxia syndrome (OMIM:300623)
- FOXP2: 7q31 microdeletion syndrome (ORPHA:251061, occasional); Isolated childhood apraxia of speech (ORPHA:209908, frequent)
- FTH1: neurodegeneration with brain iron accumulation 9 (OMIM:620669, 1/5)
- FTL: neuroferritinopathy (OMIM:606159, 25/38); Neuroferritinopathy (ORPHA:157846, frequent)
- FUS: Frontotemporal dementia with motor neuron disease (ORPHA:275872, frequent); Amyotrophic lateral sclerosis (ORPHA:803, frequent)
- FXN: Friedreich ataxia 1 (OMIM:229300); Friedreich ataxia (ORPHA:95, very frequent); Friedreich ataxia 2 (OMIM:601992)
- GALC: Late-infantile/juvenile Krabbe disease (ORPHA:206443, occasional)
- GALT: Classic galactosemia (ORPHA:79239, occasional)
- GAN: giant axonal neuropathy 1 (OMIM:256850)
- GBA1: late-onset Parkinson disease (OMIM:168600)
- GBA2: hereditary spastic paraplegia 46 (OMIM:614409, 3/5)
- GBF1: Charcot-Marie-Tooth Disease, axonal, type 2GG (OMIM:606483, 1/7)
- GCDH: Glutaryl-CoA dehydrogenase deficiency (ORPHA:25, frequent)
- GCH1: dystonia 5 (OMIM:128230, 2/4)
- GCLC: Glutamate-cysteine ligase deficiency (ORPHA:33574, occasional)
- GDAP2: spinocerebellar ataxia, autosomal recessive 27 (OMIM:618369, 1/2)
- GFAP: Alexander disease (OMIM:203450, 1/1); Alexander disease type II (ORPHA:363722, frequent); Alexander disease type I (ORPHA:363717, occasional)
- GFM2: Combined oxidative phosphorylation defect type 39 (ORPHA:565624, occasional); combined oxidative phosphorylation deficiency 39 (OMIM:618397)
- GFPT1: congenital myasthenic syndrome 4C (OMIM:608931)
- GJA1: Oculodentodigital dysplasia (ORPHA:2710, frequent); oculodentodigital dysplasia (OMIM:164200)
- GJB1 (gap junction protein beta 1): X-linked Charcot-Marie-Tooth disease type 1 (ORPHA:101075, occasional); Charcot-Marie-Tooth disease X-linked dominant 1 (OMIM:302800)
- GJC2: hereditary spastic paraplegia 44 (OMIM:613206, 3/3); leukodystrophy, hypomyelinating, 2 (OMIM:608804, 5/5); Autosomal recessive spastic paraplegia type 44 (ORPHA:320401, very frequent)
- GLB1: GM1 gangliosidosis type 3 (OMIM:230650, 2/3)
- GLE1: Amyotrophic lateral sclerosis (ORPHA:803, frequent); lethal arthrogryposis-anterior horn cell disease syndrome (OMIM:611890)
- GLRX5: spasticity-ataxia-gait anomalies syndrome (OMIM:616859)
- GLT8D1: Amyotrophic lateral sclerosis (ORPHA:803, frequent)
- GNS: mucopolysaccharidosis type 3D (OMIM:252940, 1/3)
- GON4L: Li-Takada-Miyake syndrome (OMIM:621212, 1/1)
- GOSR2: muscular dystrophy, congenital, with or without seizures (OMIM:620166, 1/2); progressive myoclonic epilepsy type 6 (OMIM:614018)
- GPAA1 (glycosylphosphatidylinositol anchor attachment 1): glycosylphosphatidylinositol biosynthesis defect 15 (OMIM:617810, 5/5); Neurodevelopmental delay-seizures-ophthalmic anomalies-osteopenia-cerebellar atrophy syndrome (ORPHA:529665, frequent)
- GPRC5B: megalencephalic leukoencephalopathy with subcortical cysts 3 (OMIM:620447, 3/3)
- GPT2: glutamate pyruvate transaminase 2 deficiency (OMIM:616281, 10/12); Postnatal microcephaly-infantile hypotonia-spastic diplegia-dysarthria-intellectual disability syndrome (ORPHA:477673, frequent)
- GRIA1: intellectual developmental disorder, autosomal dominant 67 (OMIM:619927, 1/4)
- GRID2: autosomal recessive spinocerebellar ataxia 18 (OMIM:616204, 3/3)
- GRIN2A: Rolandic epilepsy-speech dyspraxia syndrome (ORPHA:163721, occasional)
- GRM1: spinocerebellar ataxia 44 (OMIM:617691, 1/7); autosomal recessive spinocerebellar ataxia 13 (OMIM:614831, 5/5)
- GSN: AGel amyloidosis (ORPHA:85448, occasional)
- GSS: glutathione synthetase deficiency with 5-oxoprolinuria (OMIM:266130)
- GTF2E2 (general transcription factor IIE subunit 2): Trichothiodystrophy (ORPHA:33364, occasional)
- GTF2H5: Trichothiodystrophy (ORPHA:33364, occasional)
- GTF2I (general transcription factor IIi): Williams syndrome (ORPHA:904, occasional)
- GTF2IRD1: Williams syndrome (ORPHA:904, occasional)
- GTF2IRD2: Williams syndrome (ORPHA:904, occasional)
- HACE1: Spastic paraplegia-severe developmental delay-epilepsy syndrome (ORPHA:464282, frequent)
- HEPACAM: megalencephalic leukoencephalopathy with subcortical cysts 2A (OMIM:613925, 7/10)
- HEPHL1: pili torti-developmental delay-neurological abnormalities syndrome (OMIM:261990, 1/1)
- HESX1: Kallmann syndrome (ORPHA:478, occasional)
- HEXB: Sandhoff disease (OMIM:268800); Sandhoff disease, juvenile form (ORPHA:309162, frequent); Sandhoff disease, adult form (ORPHA:309169, frequent)
- HHAT: chondrodysplasia-pseudohermaphroditism syndrome (OMIM:600092, 1/2)
- HLA-B: Giant cell arteritis (ORPHA:397, occasional)
- HLA-DRB1: Giant cell arteritis (ORPHA:397, occasional)
- HMGCL: 3-hydroxy-3-methylglutaric aciduria (ORPHA:20, very rare)
- HNRNPA1: Amyotrophic lateral sclerosis (ORPHA:803, frequent)
- HOXB1: facial paresis, hereditary congenital, 3 (OMIM:614744)
- HPCA: Primary dystonia, DYT2 type (ORPHA:99657, frequent); torsion dystonia 2 (OMIM:224500, 3/4)
- HPRT1: Lesch-Nyhan syndrome (OMIM:300322)
- HS6ST1: Kallmann syndrome (ORPHA:478, occasional)
- HSD17B10: HSD10 disease, infantile type (ORPHA:391428, occasional); HSD10 mitochondrial disease (OMIM:300438)
- HSD17B4 (hydroxysteroid 17-beta dehydrogenase 4): Perrault syndrome 1 (OMIM:233400, 1/2)
- HTRA1: cerebral arteriopathy, autosomal recessive, with subcortical infarcts and leukoencephalopathy 2 (OMIM:600142)
- HYCC1: leukodystrophy, hypomyelinating, 5 (OMIM:610532, 10/10)
- IFRD1: Spinocerebellar ataxia type 18 (ORPHA:98771, frequent)
- IL17RD: Kallmann syndrome (ORPHA:478, occasional)
- INPP4A: neurodevelopmental disorder with growth impairment, quadriparesis, and poor or absent speech (OMIM:621354, 12/13)
- IRF2BPL: neurodevelopmental disorder with regression, abnormal movements, loss of speech, and seizures (OMIM:618088)
- ITPR1: Spinocerebellar ataxia type 29 (ORPHA:208513, very frequent); spinocerebellar ataxia type 29 (OMIM:117360, 24/31); spinocerebellar ataxia type 15/16 (OMIM:606658, 8/14)
- JAK2: Familial thrombocytosis (ORPHA:71493, occasional)
- JAM2: basal ganglia calcification, idiopathic, 1 (OMIM:213600, 1/8); basal ganglia calcification, idiopathic, 8, autosomal recessive (OMIM:618824, 3/7)
- JPH1: congenital myopathy 25 (OMIM:620964, 2/2)
- JPH3: Huntington disease-like 2 (OMIM:606438)
- KCNA1: episodic ataxia type 1 (OMIM:160120); Hereditary continuous muscle fiber activity (ORPHA:972, frequent); Episodic ataxia type 1 (ORPHA:37612, frequent)
- KCNA4: microcephaly, cataracts, impaired intellectual development, and dystonia with abnormal striatum (OMIM:618284, 4/4)
- KCNC3: Spinocerebellar ataxia type 13 (ORPHA:98768, frequent); spinocerebellar ataxia type 13 (OMIM:605259, 10/12)
- KCND3: Spinocerebellar ataxia type 19/22 (ORPHA:98772, occasional); spinocerebellar ataxia type 19/22 (OMIM:607346, 15/18)
- KCNK3: developmental delay with sleep apnea (OMIM:621402, 1/1)
- KCTD17: myoclonic dystonia 26 (OMIM:616398, 1/8)
- KCTD7: progressive myoclonic epilepsy type 3 (OMIM:611726, 3/3); Progressive myoclonic epilepsy type 3 (ORPHA:263516, frequent)
- KDM6A: Kabuki syndrome 1 (OMIM:147920, 1/1)
- KIF1C: spastic ataxia 2 (OMIM:611302, 5/5); Autosomal spastic paraplegia type 58 (ORPHA:397946, very frequent)
- KLC2: Spastic paraplegia-optic atrophy-neuropathy syndrome (ORPHA:320406, frequent); spastic paraplegia, optic atropy, and neuropathy (OMIM:609541, 19/22)
- KMT2B: dystonia 28, childhood-onset (OMIM:617284); Dystonia 28 (ORPHA:589618, frequent)
- KMT2D: Kabuki syndrome 1 (OMIM:147920, 1/1)
- KRAS: Lynch syndrome (ORPHA:144, occasional); Noonan syndrome (ORPHA:648, very frequent); Cardiofaciocutaneous syndrome (ORPHA:1340, occasional)
- LAMB1: adult-onset leukoencephalopathy without lacunae (OMIM:621424, 1/1)
- LIMK1: Williams syndrome (ORPHA:904, occasional)
- LMNB1: Adult-onset autosomal dominant leukodystrophy (ORPHA:99027, occasional)
- LRP12: amyotrophic lateral sclerosis type 28 (OMIM:620452, 3/10); oculopharyngodistal myopathy 1 (OMIM:164310, 6/6); Amyotrophic lateral sclerosis (ORPHA:803, frequent)
- LRRC7: autosomal dominant intellectual developmental disorder 77 (OMIM:621415, 1/1)
- LYRM7: mitochondrial complex III deficiency nuclear type 8 (OMIM:615838, 3/7)
- LZTR1: Noonan syndrome (ORPHA:648, very frequent)
- MAN2B1 (mannosidase alpha class 2B member 1): alpha-mannosidosis (OMIM:248500)
- MAP2K1: Langerhans cell histiocytosis (ORPHA:389, occasional); Cardiofaciocutaneous syndrome (ORPHA:1340, occasional)
- MAP2K2: Cardiofaciocutaneous syndrome (ORPHA:1340, occasional)
- MAPT (microtubule associated protein tau): Classic progressive supranuclear palsy syndrome (ORPHA:240071, frequent); late-onset Parkinson disease (OMIM:168600); supranuclear palsy, progressive, 1 (OMIM:601104, 1/1); 1 more
- MARS2: spastic ataxia 3 (OMIM:611390, 42/54)
- MATR3: Vocal cord and pharyngeal distal myopathy (ORPHA:600, frequent); Amyotrophic lateral sclerosis (ORPHA:803, frequent); amyotrophic lateral sclerosis type 21 (OMIM:606070)
- MAU2: Cornelia de Lange syndrome 7 (OMIM:621570, 1/1)
- MECR: dystonia, childhood-onset, with optic atrophy and basal ganglia abnormalities (OMIM:617282, 14/14); MEPAN syndrome (ORPHA:508093, very frequent)
- MED13L: cardiac anomalies - developmental delay - facial dysmorphism syndrome (OMIM:616789)
- MED16: Guillouet-Gordon syndrome (OMIM:621220, 1/1)
- METTL27: Williams syndrome (ORPHA:904, occasional)
- MICOS13: 3-methylglutaconic aciduria type 3 (ORPHA:67047, frequent)
- MKS1 (MKS transition zone complex subunit 1): Joubert syndrome 28 (OMIM:617121)
- MLH1: Lynch syndrome (ORPHA:144, occasional)
- MME: spinocerebellar ataxia 43 (OMIM:617018, 2/7); Spinocerebellar ataxia type 43 (ORPHA:497764, frequent)
- MMUT: Vitamin B12-unresponsive methylmalonic acidemia type mut- (ORPHA:79312, frequent)
- MPL: Familial thrombocytosis (ORPHA:71493, occasional)
- MPLKIP: Trichothiodystrophy (ORPHA:33364, occasional)
- MRAS: Noonan syndrome (ORPHA:648, very frequent)
- MRE11: Ataxia-telangiectasia-like disorder (ORPHA:251347, frequent); ataxia-telangiectasia-like disorder 1 (OMIM:604391, 2/2)
- MSH2: Lynch syndrome (ORPHA:144, occasional)
- MSH6: Lynch syndrome (ORPHA:144, occasional)
- MT-ATP6: Familial infantile bilateral striatal necrosis (ORPHA:225154, frequent); Isolated ATP synthase deficiency (ORPHA:254913, occasional)
- MT-ATP8: Isolated ATP synthase deficiency (ORPHA:254913, occasional)
- MT-TE (mitochondrially encoded tRNA glutamic acid): Myopathy and diabetes mellitus (ORPHA:2596, occasional)
- MT-TL2: Alternating hemiplegia of childhood (ORPHA:2131, occasional)
- MT-TT: late-onset Parkinson disease (OMIM:168600)
- MTPAP: spastic ataxia 4 (OMIM:613672, 6/6); Autosomal recessive spastic ataxia-optic atrophy-dysarthria syndrome (ORPHA:254343, very frequent)
- MTRFR: Combined oxidative phosphorylation defect type 7 (ORPHA:254930, occasional); combined oxidative phosphorylation defect type 7 (OMIM:613559, 2/3)
- MTTP (microsomal triglyceride transfer protein): Abetalipoproteinemia (ORPHA:14, occasional)
- MUSK: congenital myasthenic syndrome 4C (OMIM:608931)
- MUTYH: Familial colorectal cancer Type X (ORPHA:440437, occasional)
- MVK: mevalonic aciduria (OMIM:610377, 1/3)
- MYORG: basal ganglia calcification, idiopathic, 7, autosomal recessive (OMIM:618317, 1/1); basal ganglia calcification, idiopathic, 1 (OMIM:213600, 1/8)
- MYOT: Distal myotilinopathy (ORPHA:98911, frequent)
- NAA60: basal ganglia calcification, idiopathic, 1 (OMIM:213600, 1/8)
- NARS2: combined oxidative phosphorylation defect type 24 (OMIM:616239, 1/2)
- NAXE: NAD(P)HX epimerase deficiency (ORPHA:555407, frequent); encephalopathy, progressive, early-onset, with brain edema and/or leukoencephalopathy, 1 (OMIM:617186, 1/6)
- NCF1: Williams syndrome (ORPHA:904, occasional)
- NDC1: neurodevelopmental disorder with achalasia, polyneuropathy, and alacrima (OMIM:621328, 4/4)
- NDNF: Kallmann syndrome (ORPHA:478, occasional)
- NDUFA6: mitochondrial complex I deficiency, nuclear type 33 (OMIM:618253, 1/4)
- NDUFA9: mitochondrial complex I deficiency, nuclear type 26 (OMIM:618247)
- NDUFAF5: mitochondrial complex I deficiency, nuclear type 16 (OMIM:618238)
- NDUFAF6 (NADH:ubiquinone oxidoreductase complex assembly factor 6): mitochondrial complex I deficiency, nuclear type 17 (OMIM:618239, 4/4)

Identifier: HP:0001260
Synonyms: Difficulty articulating speech; Dysarthric speech
Parent terms: is a Abnormal speech pattern
Child terms with annotated genes: Spastic dysarthria (26); Pseudobulbar paralysis (23); Nasal dysarthria (35)
